# positive regulation of cytoplasmic translation

Organism: Danio rerio
Source: Gene Ontology annotations
Aspect: biological process
Evidence codes: IBA biological aspect of ancestor; ISS sequence or structural similarity

Any process that activates or increases the frequency, rate or extent of cytoplasmic translation.

Genes annotated directly (3):
- cnbpa (CCHC-type zinc finger, nucleic acid binding protein a): involved in, IBA
- lin28ab (lin-28 RNA binding posttranscriptional regulator Ab): involved in, ISS
- cnbpb (CCHC-type zinc finger, nucleic acid binding protein b): involved in, IBA

Identifier: GO:2000767
Parent terms: is a positive regulation of translation; is a regulation of cytoplasmic translation
Regulates: positively regulates cytoplasmic translation
